Set: PMC9389773-12943 2022 1635 MOESM3 ESM.xlsx-s220 AML1-ETO-Unnamed 6 RUNX1
Species: Homo sapiens
Database: Enrichr library Rummagene transcription factors
Study: PMC9389773
Set type: gene sets mined from supplementary tables of open-access papers
Resource: https://rummagene.com/

Genes (22):
KIF2A ASXL2 TGM7 PSD3 PADI2 PGR AOC2 OSGEPL1 B4GALNT2 LLPH RBCK1 KIAA1755 METTL3 GOLGA4 ARHGEF38 KIT DIDO1 UBASH3B ERG BLCAP MYO6 RIC1
